Compound: PD083056
Species: Homo sapiens
Database: Probes & Drugs

Targets (4):
- THYA: biochemical pActivity 7.68
- TYMS (thymidylate synthetase): biochemical pActivity 7.38
- DHFR (dihydrofolate reductase): biochemical pActivity 5.66; cellular pActivity 6.91
- FOLA: biochemical pActivity 5.66
